Phenotype: chiasma assembly
Species: Danio rerio
Database: ZFIN single-gene phenotypes, by affected structure or process
Description: The cell cycle process in which a connection between chromatids assembles, indicating where an exchange of homologous segments has taken place by the crossing-over of non-sister chromatids.
Identifier: GO:0051026
Parent terms: is a cellular component assembly; is a meiotic cell cycle process; part of homologous chromosome pairing at meiosis; part of reciprocal meiotic recombination
Aspect: biological process

Genes whose perturbation gives this phenotype (1):
- mlh1 (mutL homolog 1, colon cancer, nonpolyposis type 2 (E. coli)): (disrupted) mlh1<hu1919/hu1919> (AB/TL) ZDB-PUB-070210-16
